Organism: Homo sapiens
Source: miEAA, NPInter mature

microRNAs (163):
hsa-miR-101-3p, hsa-miR-103a-2-5p, hsa-miR-1193, hsa-miR-1204, hsa-miR-1206, hsa-miR-125a-3p, hsa-miR-126-3p, hsa-miR-1264, hsa-miR-127-3p, hsa-miR-1276, hsa-miR-129-2-3p, hsa-miR-1294, hsa-miR-1296-5p, hsa-miR-1297, hsa-miR-1299, hsa-miR-1305, hsa-miR-130a-3p, hsa-miR-1323, hsa-miR-134-5p, hsa-miR-136-3p, hsa-miR-138-2-3p, hsa-miR-139-3p, hsa-miR-141-3p, hsa-miR-143-3p, hsa-miR-145-3p,
hsa-miR-150-3p, hsa-miR-181a-3p, hsa-miR-181b-5p, hsa-miR-181c-3p, hsa-miR-181d-5p, hsa-miR-182-3p, hsa-miR-185-3p, hsa-miR-186-3p, hsa-miR-1911-3p, hsa-miR-1915-3p, hsa-miR-196a-3p, hsa-miR-196b-3p, hsa-miR-197-3p, hsa-miR-200a-3p, hsa-miR-202-3p, hsa-miR-203a-3p, hsa-miR-205-3p, hsa-miR-2053, hsa-miR-218-2-3p, hsa-miR-219a-1-3p, hsa-miR-22-3p, hsa-miR-23a-3p, hsa-miR-23b-3p, hsa-miR-26a-2-3p, hsa-miR-26b-3p,
hsa-miR-2909, hsa-miR-3117-3p, hsa-miR-3118, hsa-miR-3123, hsa-miR-3125, hsa-miR-3126-3p, hsa-miR-3132, hsa-miR-3133, hsa-miR-3143, hsa-miR-3148, hsa-miR-3153, hsa-miR-3163, hsa-miR-3164, hsa-miR-3171, hsa-miR-3173-3p, hsa-miR-3179, hsa-miR-3187-3p, hsa-miR-3194-5p, hsa-miR-32-3p, hsa-miR-3200-3p, hsa-miR-3201, hsa-miR-320a-3p, hsa-miR-320b, hsa-miR-320c, hsa-miR-320d,
hsa-miR-320e, hsa-miR-325, hsa-miR-367-3p, hsa-miR-379-3p, hsa-miR-384, hsa-miR-412-3p, hsa-miR-421, hsa-miR-4257, hsa-miR-4262, hsa-miR-4276, hsa-miR-4282, hsa-miR-4306, hsa-miR-4311, hsa-miR-4325, hsa-miR-4458, hsa-miR-448, hsa-miR-449b-3p, hsa-miR-4500, hsa-miR-466, hsa-miR-489-3p, hsa-miR-498-5p, hsa-miR-499a-3p, hsa-miR-505-3p, hsa-miR-508-3p, hsa-miR-510-5p,
hsa-miR-512-3p, hsa-miR-513a-3p, hsa-miR-513c-5p, hsa-miR-514b-3p, hsa-miR-515-3p, hsa-miR-518a-3p, hsa-miR-518c-3p, hsa-miR-527, hsa-miR-532-3p, hsa-miR-539-5p, hsa-miR-543, hsa-miR-544a, hsa-miR-548a-5p, hsa-miR-548b-3p, hsa-miR-548c-3p, hsa-miR-548d-3p, hsa-miR-548h-5p, hsa-miR-548i, hsa-miR-548j-5p, hsa-miR-548m, hsa-miR-548n, hsa-miR-548o-3p, hsa-miR-548s, hsa-miR-548t-5p, hsa-miR-548u,
hsa-miR-548v, hsa-miR-548w, hsa-miR-548x-3p, hsa-miR-552-3p, hsa-miR-555, hsa-miR-558, hsa-miR-559, hsa-miR-561-3p, hsa-miR-562, hsa-miR-568, hsa-miR-569, hsa-miR-570-3p, hsa-miR-576-3p, hsa-miR-577, hsa-miR-578, hsa-miR-579-3p, hsa-miR-580-3p, hsa-miR-582-3p, hsa-miR-583, hsa-miR-584-5p, hsa-miR-588, hsa-miR-590-3p, hsa-miR-592, hsa-miR-624-3p, hsa-miR-625-3p,
hsa-miR-651-5p, hsa-miR-655-3p, hsa-miR-663b, hsa-miR-671-3p, hsa-miR-6835-3p, hsa-miR-7-2-3p, hsa-miR-764, hsa-miR-802, hsa-miR-875-3p, hsa-miR-885-3p, hsa-miR-9-3p, hsa-miR-944, hsa-miR-98-5p

microRNA set: GATM
